# Cancer cell, Undefined, Prostate Cancer

Organism: Homo sapiens
Source: CellMarker 2.0
Tissue: Undefined
Condition: Prostate Cancer

Marker genes (2):
- KLK3 (kallikrein related peptidase 3): reported as PSA; experiment (PMID 30948809)
- EPCAM (epithelial cell adhesion molecule): experiment (PMID 22820318)

Cell Ontology: CL:0001064
Papers: Full-length mRNA-Seq from single-cell levels of RNA and individual circulating tumor cells. Nature biotechnology 2012 (PMID 22820318) | Low-cost thermophoretic profiling of extracellular-vesicle surface proteins for the early detection and classification of cancers. Nature biomedical engineering 2019 (PMID 30948809)
